MT-II
Homo sapiens, Probes & Drugs

Targets (4):
- MC1R (melanocortin 1 receptor): agonist; biochemical pActivity 9.4; cellular pActivity 8.99
- MC3R (melanocortin 3 receptor): agonist; biochemical pActivity 8.3; cellular pActivity 8.74
- MC4R (melanocortin 4 receptor): agonist; biochemical pActivity 8.5; cellular pActivity 8.7
- MC5R (melanocortin 5 receptor): agonist; biochemical pActivity 9.0; cellular pActivity 8.2
